# Abnormality Of The Achilles Tendon

Organism: Homo sapiens
Source: Harmonizome dataset DisGeNET Gene-Disease Associations
Set type: disease
Association: gene-disease associations curated from genetic association studies
Measurement: genetic association by data aggregation from genome-wide association and other genetic association studies

An abnormality of the Achilles tendon. (Human Phenotype Ontology, HP_0005109)

Genes (8):
- ARL6IP1 (ARL6 interacting reticulophagy regulator 1)
- BICD2 (BICD cargo adaptor 2)
- FKRP (fukutin related protein)
- GAN (gigaxonin)
- LMNA (lamin A/C)
- POU3F4 (POU class 3 homeobox 4)
- PRKCG (protein kinase C gamma)
- TFG (trafficking from ER to golgi regulator)

Link: https://www.disgenet.org/browser/0/1/0/C4021642
